Gene list: gastrulation (GO:0007369)
Species: Caenorhabditis elegans
Database: WormEnrichr library Coexpression Predicted GO Biological Process 2018
Set type: genes predicted for the term from their co-expression with genes already linked to it

Genes (126):
- alg-2 (Protein argonaute-1)
- amx-1 (Lysine-specific histone demethylase 1B homolog)
- ani-1 (Anillin-like protein 1)
- apr-1 (Adenomatous polyposis coli protein;Adenomatous polyposis coli protein-related protein 1)
- atg-2 (Autophagy-related protein 2)
- cam-1 (Tyrosine-protein kinase receptor cam-1)
- capg-1 (Condensin complex subunit capg-1)
- cbp-1 (Protein cbp-1)
- ccr-4 (poly(A)-specific ribonuclease)
- cdc-14 (Tyrosine-protein phosphatase cdc-14)
- cdc-25.2 (M-phase inducer phosphatase;M-phase inducer phosphatase cdc-25.2)
- cdh-4 (Cadherin-4)
- cdk-4 (Cyclin-dependent kinase 4 homolog)
- cdl-1 (Histone RNA hairpin-binding protein)
- cfz-2 (Frizzled-2)
- chd-3 (Chromodomain-helicase-DNA-binding protein 3 homolog)
- cht-1 (putative endochitinase)
- cnt-2 (Arf-GAP with ANK repeat and PH domain-containing protein cnt-2)
- coh-1 (Rad21/Rec8-like protein C-terminal eukaryotic domain-containing protein;Rad21_Rec8 domain-containing protein)
- cpt-6 (Choline/carnitine acyltransferase domain-containing protein)
- cya-1 (G2/mitotic-specific cyclin-A1)
- ddx-17 (RNA helicase)
- dpy-22 (Mediator of RNA polymerase II transcription subunit 12)
- dpy-26 (Condensin complex subunit dpy-26)
- dpy-27 (Chromosome condensation protein dpy-27)
- dpy-28 (Condensin complex subunit 1)
- dsh-2 (DiSHevelled related)
- ebax-1 (SWIM-type domain-containing protein)
- efl-1 (E2F/DP family winged-helix DNA-binding domain-containing protein)
- efn-4 (Ephrin-4)
- elks-1 (ELKS/RAB6-interacting/CAST family member 2)
- emb-5 (Suppressor of Ty 6 homolog)
- epg-2 (Ectopic P granules protein 2)
- epg-7 (Autophagy-related protein 11 C-terminal domain-containing protein)
- ergo-1 (Piwi domain-containing protein;Piwi-like protein ergo-1)
- evl-14 (Cnd1 domain-containing protein)
- F33H2.3 (Acidic leucine-rich nuclear phosphoprotein 32-related protein 1)
- gei-4 (BZIP domain-containing protein)
- git-1 (Arf-GAP domain-containing protein)
- hcp-6 (Condensin-2 complex subunit hcp-6)
- hel-1 (Spliceosome RNA helicase DDX39B homolog)
- hlh-2 (Helix-loop-helix protein hlh-2)
- hmp-1 (Alpha-catenin-like protein hmp-1;Vinculin)
- icp-1 (Inner centromere protein ARK-binding domain-containing protein)
- isw-1 (Chromatin-remodeling complex ATPase chain isw-1)
- jmjd-2 (Lysine-specific demethylase 4)
- K11G12.6 (Lipase maturation factor)
- kle-2 (Condensin-2 complex subunit kle-2)
- let-418 (Protein let-418)
- let-526 (ARID domain-containing protein)
- let-711 (CCR4-NOT transcription complex subunit let-711)
- let-765 (Protein strawberry notch homolog)
- lex-1 (Tat-binding homolog 7)
- lin-12 (lin-12/Notch intracellular domain)
- lin-13 (Zinc finger protein lin-13)
- lin-15B (Protein lin-15B)
- lin-35 (Retinoblastoma-like protein homolog lin-35)
- lin-53 (putative histone-binding protein lin-53)
- lin-66 (GATA-type domain-containing protein)
- mab-20 (Semaphorin-2A)
- magi-1 (Guanylate kinase;Membrane-associated guanylate kinase, WW and PDZ domain-containing protein 2;PDZ domain-containing protein)
- mcd-1 (Modifier of cell death)
- mcm-4 (DNA replication licensing factor mcm-4)
- mcm-7 (DNA replication licensing factor MCM7)
- mec-8 (RRM domain-containing protein)
- mep-1 (MOG interacting and ectopic P-granules protein 1)
- mtm-3 (Phosphatidylinositol-3,5-bisphosphate 3-phosphatase MTMR3)
- nono-1 (NOPS domain-containing protein;RRM domain-containing protein)
- npp-8 (Nucleoporin Nup133/Nup155-like C-terminal domain-containing protein;Nucleoporin Nup133/Nup155-like N-terminal domain-containing protein;Nucleoporin_N domain-containing protein)
- nrde-3 (Nuclear RNAi defective-3 protein)
- nsy-1 (Mitogen-activated protein kinase kinase kinase nsy-1;mitogen-activated protein kinase kinase kinase)
- pat-3 (Integrin beta pat-3)
- pbrm-1 (Bromo domain-containing protein;HMG box domain-containing protein)
- pcn-1 (Proliferating cell nuclear antigen)
- phf-10 (PHD finger protein 10;PHD-type domain-containing protein)
- pkn-1 (protein kinase C)
- pop-1 (Protein pop-1)
- pqe-1 (Putative RNA exonuclease pqe-1)
- prp-8 (Pre-mRNA-splicing factor 8 homolog)
- rbr-2 (Lysine-specific demethylase rbr-2)
- rgr-1 (Mediator of RNA polymerase II transcription subunit 14)
- sax-2 (MOR2-PAG1_N domain-containing protein;Protein furry C-terminal domain-containing protein)
- sax-3 (Protein sax-3)
- sdc-1 (C2H2-type domain-containing protein;Zinc finger protein sdc-1)
- sdc-3 (Zinc finger protein sdc-3)
- sdn-1 (Syndecan;putative syndecan)
- set-1 (Histone-lysine N-methyltransferase set-1;SET domain-containing protein)
- set-16 (PHD-type domain-containing protein)
- sex-1 (Steroid hormone receptor family member cnr14)
- sftb-1 (Splicing factor 3B subunit 1 domain-containing protein)
- skp-1 (mammalian SKIP (Ski interacting protein) homolog)
- sli-1 (E3 ubiquitin-protein ligase CBL)
- sma-1 (Spectrin beta chain)
- smk-1 (Serine/threonine-protein phosphatase 4 regulatory subunit 3-like central domain-containing protein)
- snrp-200 (U5 small nuclear ribonucleoprotein 200 kDa helicase)
- soap-1 (HEAT repeat-containing protein 5B)
- sop-2 (Polycomb protein sop-2;SAM domain-containing protein)
- spat-3 (E3 ubiquitin-protein ligase RING2 homolog spat-3)
- spc-1 (Spectrin alpha chain)
- spr-4 (Suppressor of presenilin protein 4)
- spr-5 (Lysine-specific histone demethylase 1)
- spt-16 (FACT complex subunit spt-16)
- spt-5 (Transcription elongation factor SPT5)
- src-1 (Tyrosine protein-kinase src-1)
- ssl-1 (Helicase ssl-1)
- sur-2 (Mediator of RNA polymerase II transcription subunit 23)
- swan-1 (WD_REPEATS_REGION domain-containing protein)
- swsn-1 (SANT domain-containing protein;SWI/SNF complex subunit SMARCC2;SWIRM-assoc_1 domain-containing protein)
- tam-1 (RING-type domain-containing protein)
- tba-1 (Tubulin alpha chain)
- ten-1 (EGF-like domain-containing protein;Teneurin-1;Tox-GHH domain-containing protein)
- tlk-1 (Protein kinase domain-containing protein;Serine/threonine-protein kinase tousled-like 1)
- top-2 (DNA topoisomerase 2 top-2)
- trr-1 (Transcription-associated protein 1)
- ubq-1 (Ubiquitin-related)
- ubr-5 (E3 ubiquitin-protein ligase UBR5)
- unc-37 (Transcription factor unc-37)
- unc-40 (Netrin receptor unc-40)
- unc-71 (Disintegrin and metalloproteinase domain-containing protein unc-71)
- unc-84 (Nuclear migration and anchoring protein unc-84)
- vab-1 (Ephrin receptor 1)
- vang-1 (Vang-like protein)
- wnk-1 (Serine/threonine-protein kinase WNK)
- xpo-1 (Exportin-1 C-terminal domain-containing protein;Importin N-terminal domain-containing protein)
- zen-4 (Kinesin-like protein)
- ztf-11 (Zinc finger protein ztf-11)
